GO term: phospholipid translocation
Species: Sus scrofa
Database: Gene Ontology annotations
Description: The movement of a phospholipid molecule from one leaflet of a membrane bilayer to the opposite leaflet.
Identifier: GO:0045332
Parent terms: is a phospholipid transport; is a lipid translocation
Child terms with annotated genes: plasma membrane phospholipid scrambling (18); lysophospholipid translocation (1); aminophospholipid translocation (4)
Aspect: biological process
Evidence codes: IBA biological aspect of ancestor; IEA electronic annotation

Genes annotated directly (2):
- CDC50A (cell division cycle 50 P4-ATPase accessory subunit A): involved in, IBA; IEA
- ATP8B1 (ATPase phospholipid transporting 8B1): involved in, IBA; IEA

Genes annotated directly: involved in, IBA (22):
- SLC66A2 (solute carrier family 66 member 2)
- ATP8B4 (ATPase phospholipid transporting 8B4 (putative))
- ATP11B (ATPase phospholipid transporting 11B (putative))
- LOC100625134 (phospholipid-transporting ATPase IB)
- ABCB1 (ATP-binding cassette, sub-family B (MDR/TAP), member 1)
- ATP9A (ATPase phospholipid transporting 9A)
- ATP10B (ATPase phospholipid transporting 10B (putative))
- ATP8A1 (ATPase phospholipid transporting 8A1)
- A0A287AE00
- ANO4 (anoctamin 4)
- LOC100523747 (phospholipid-transporting ATPase IB)
- ATP10A (ATPase phospholipid transporting 10A (putative))
- ATP10D (ATPase phospholipid transporting 10D (putative))
- ATP11A (ATPase phospholipid transporting 11A)
- CDC50B (cell division cycle 50 P4-ATPase accessory subunit B)
- I3LV60
- ANO5 (anoctamin 5)
- LOC100156421 (phospholipid-transporting ATPase FetA)
- ATP8B3 (ATPase phospholipid transporting 8B3)
- ANO3 (anoctamin 3)
- A0A5G2R6H6
- ATP8B2 (ATPase phospholipid transporting 8B2)

Genes annotated directly: involved in, IEA (5):
ABCA4, ATP11C, ABCA1, ABCA7, ABCC1

Further genes annotated to more specific terms (17):
- PLSCR3 (phospholipid scramblase 3)
- XKR4 (XK related 4)
- CLPTM1L (CLPTM1 like)
- XKR7 (XK related 7)
- P2RX7 (purinergic receptor P2X 7)
- PLSCR4 (phospholipid scramblase 4)
- SERINC5 (serine incorporator 5)
- PLSCR5 (phospholipid scramblase family member 5)
- TMEM41B (transmembrane protein 41B)
- ATG9B (autophagy related 9B)
- XKR8 (XK related 8)
- XKR6 (XK related 6)
- PLSCR1 (phospholipid scramblase 1)
- TRPC5 (transient receptor potential cation channel subfamily C member 5)
- ATG9A (autophagy related 9A)
- TMEM63B (transmembrane protein 63B)
- MFSD2A (MFSD2 lysolipid transporter A, lysophospholipid)
